Organism: Homo sapiens
Source: ChEA3 tissue library, circulatory
Content: genes co-expressed with the factor in samples of this tissue

Co-expressed genes (300):
RP11-550A18.1, RBBP8NL, HMGN2P47, RPS12P15, RP11-552J9.13, SAGE1, CSH2, SERPINA11, MTATP6P16, RP11-616K6.1, RP11-69M1.1, MSTN, PHGR1, RP11-334E6.4, PPP1R10P1, RP11-329A14.2, RP11-93K22.1, TMSB4XP3, CYCSP51, AC006989.2, KRT125P, MRPS18BP2, RP4-581O6.1, RP11-385N17.3, RP11-302K17.3,
ACOT12, RIIAD1, RP5-860F19.8, RP11-244K5.6, HNRNPKP5, AC140725.7, NIPA2P1, AL022345.7, LYZL1, TIMM8BP1, SLCO6A1, RP11-453D16.2, AC004069.1, RP11-120I21.3, RP11-378I6.3, OR7E89P, TRH, NBPF4, GUCA2A, RP11-419M24.1, PCED1CP, CPA5, MAGOH2P, RP11-261B23.2, RP11-369J21.13,
ALOX15P2, CLCNKA, RBMY2BP, AC073072.6, SPATA31F2P, TRAV33, BPIFA2, AC136612.1, OR7E96P, ABCC12, IFNA2, AL590762.7, DPPA5P2, RP11-15D14.2, AC098817.5, AC097359.2, RP11-822E23.3, SAA4, TRAV35, BCL2L12P1, P2RX6P, RXFP2, LCN1, MTND4P29, RP1-241P17.7,
KB-1073A2.1, RPS3AP30, RBMY2WP, GKN1, RP11-560I19.2, ADAD1, SURF6P1, GPR149, SERPINB12, OLFML1, OBP2B, RP11-639F1.1, UCN3, TRPC4, TRAV39, RBMY2GP, RP11-272P10.3, RP11-166J5.1, SPTSSB, UROC1, CPA2, ABCC2, NEU2, HSPB2-C11orf52, SNED1,
PPIEL, SLC39A12, NXPE2P1, WBP1LP11, RP11-107G24.3, CDC50CP, BTG4, RP11-652G5.1, CLCN1, AC005008.3, KRT39, PLA2G1B, LMOD1, XKR3, KRT3, CNTN5, NTF3, RXFP1, OR10G8, RP11-15E18.3, RP11-803B1.2, EHBP1, GKN2, NCAN, SUCLA2P3,
BPIFB4, CTAG2, POSTN, SMPD4P2, CTB-118P15.3, PDCL2, AC004159.1, AC004941.5, RP11-109P14.8, DEFB108D, RP1-140K8.3, LA16C-4G1.4, RPL36P1, USP9YP22, AKAIN1, AC009491.2, CENPVL3, SNTB1, SLC6A7, VIT, HMGB3P8, GAPDHP48, RP11-667F9.1, HBD, MC4R,
CYCSP32, TRAV36DV7, CALR3, OPN1MW2, AK4P3, INSRR, LINC02572, RP11-517P14.7, RP11-927P21.8, RP11-812E19.13, AC090774.2, CICP19, CTD-3107M8.1, RPS26P5, RP3-393E18.3, PRAMEF34P, RP11-191A15.2, NOXRED1, RP11-471N19.1, RP11-266L9.6, CPA1, RP11-321E2.10, EBF2, RP11-339B21.8, IGHV2OR16-5,
RP11-267M23.5, TRIM49D1, DERL3, SECTM1, CTD-3187F8.12, RP13-77O11.11, NPHS2, ACTG2, RP11-1396O13.14, SPATA31F3, CCT8L1P, STK25P1, RP1-192P9.1, SH3BGR, CXXC1P1, ABHD4, AGXT2, BPIFC, VN1R107P, GPR119, CTB-161J7.2, RPA2P2, RP5-874C20.7, REM1, RP11-1037D22.1,
RP11-179H18.8, RP11-143H17.1, ZNF534, HSPB6, RP11-294C11.3, AC002075.3, GSTA1, MREGP1, VN1R20P, MOXD1, AGGF1P2, TRIM53CP, OLFM2, NID2, TRAM1, IGFBP2, AC073135.3, CYCSP49, TTC41P, ANKRD36P1, PSAT1P4, RBMY2OP, TEKT5, CTD-2347I17.1, KIR2DL3,
DAAM2, RP11-270B14.1, ELOCP20, RP11-479O9.3, ERP44, PPY2P, TAS1R1, SALL4P6, VSIR, PRSS3P4, HMX3, ODF1, CPEB2, TP53TG3D, MTCO3P27, KRT8P37, CD248, AC008694.3, SLC26A5, OR1E1, DMGDH, OR10V1, RP1-172I22.1, PROK1, RP11-278J20.2,
DPRXP2, IGHV1OR16-1, DPRXP6, RP11-190A12.7, ACTA2, CTB-147N14.4, FAM90A2P, GOLGA6A, S100P, PGGT1BP1, AP000322.53, CH507-396I9.3, XAGE1B, RP3-406A7.1, DNM1P33, RP4-631H13.4, OR9N1P, MTCO3P17, ZG16B, VSTM5, ATP6V1G2, OR7E102P, NODAL, EXTL1, CTC-295J13.3,
WEE2, HSPA5, MTCO3P20, TSHB, NDUFA5P4, BMS1P3, RP11-133N21.12, PPP1R12BP2, CTB-60B18.17, RP11-46I8.4, ADAMTS15, IFIT1P1, POLR3KP2, CDX2, PDE1A, RPS21P1, NUS1P4, PDE1C, TRIM64, VN1R67P, AC242988.1, RP11-807H22.6, CTC-312O10.2, IL17B, RP11-493L12.6

Transcription factor: NANOGP8 (Nanog homeobox retrogene P8)
